# GO0031145 anaphase promoting complex dependent proteasomal ubiquitin dependent protein catabolic process

Organism: Homo sapiens
Source: miEAA, miRWalk GO mature

microRNAs (124):
hsa-let-7a-5p, hsa-let-7b-5p, hsa-let-7c-5p, hsa-let-7d-5p, hsa-let-7e-5p, hsa-miR-1-3p, hsa-miR-100-5p, hsa-miR-103a-3p, hsa-miR-106b-5p, hsa-miR-107, hsa-miR-10a-5p, hsa-miR-10b-5p, hsa-miR-1180-3p, hsa-miR-122-5p, hsa-miR-1226-3p, hsa-miR-1227-3p, hsa-miR-1229-3p, hsa-miR-1236-3p, hsa-miR-124-3p, hsa-miR-125b-5p, hsa-miR-128-3p, hsa-miR-1287-5p, hsa-miR-1301-3p, hsa-miR-1303, hsa-miR-130b-3p,
hsa-miR-132-3p, hsa-miR-140-3p, hsa-miR-142-3p, hsa-miR-148a-3p, hsa-miR-148b-5p, hsa-miR-149-5p, hsa-miR-151a-3p, hsa-miR-151a-5p, hsa-miR-155-5p, hsa-miR-15a-5p, hsa-miR-15b-5p, hsa-miR-16-5p, hsa-miR-17-5p, hsa-miR-181b-5p, hsa-miR-183-5p, hsa-miR-185-3p, hsa-miR-185-5p, hsa-miR-186-5p, hsa-miR-188-5p, hsa-miR-18a-3p, hsa-miR-18a-5p, hsa-miR-191-5p, hsa-miR-192-5p, hsa-miR-193a-3p, hsa-miR-193b-3p,
hsa-miR-196a-5p, hsa-miR-19b-3p, hsa-miR-200a-3p, hsa-miR-204-5p, hsa-miR-20a-5p, hsa-miR-21-5p, hsa-miR-212-3p, hsa-miR-214-3p, hsa-miR-215-5p, hsa-miR-219a-5p, hsa-miR-22-3p, hsa-miR-221-3p, hsa-miR-222-3p, hsa-miR-23a-3p, hsa-miR-23b-3p, hsa-miR-24-3p, hsa-miR-25-3p, hsa-miR-26a-5p, hsa-miR-26b-3p, hsa-miR-26b-5p, hsa-miR-27a-3p, hsa-miR-27b-3p, hsa-miR-296-3p, hsa-miR-29c-3p, hsa-miR-302d-3p,
hsa-miR-30a-5p, hsa-miR-30b-5p, hsa-miR-30c-5p, hsa-miR-30e-5p, hsa-miR-31-5p, hsa-miR-32-5p, hsa-miR-320a-3p, hsa-miR-320b, hsa-miR-324-3p, hsa-miR-324-5p, hsa-miR-331-3p, hsa-miR-340-5p, hsa-miR-342-5p, hsa-miR-346, hsa-miR-34a-5p, hsa-miR-361-5p, hsa-miR-375-3p, hsa-miR-376a-3p, hsa-miR-378a-3p, hsa-miR-378a-5p, hsa-miR-421, hsa-miR-423-3p, hsa-miR-423-5p, hsa-miR-425-5p, hsa-miR-484,
hsa-miR-590-3p, hsa-miR-615-3p, hsa-miR-663a, hsa-miR-671-5p, hsa-miR-7-5p, hsa-miR-744-3p, hsa-miR-744-5p, hsa-miR-760, hsa-miR-766-3p, hsa-miR-769-3p, hsa-miR-769-5p, hsa-miR-874-3p, hsa-miR-877-3p, hsa-miR-877-5p, hsa-miR-885-5p, hsa-miR-92a-1-5p, hsa-miR-92a-3p, hsa-miR-92b-3p, hsa-miR-93-3p, hsa-miR-93-5p, hsa-miR-940, hsa-miR-941, hsa-miR-98-5p, hsa-miR-99a-5p
